Organism: Homo sapiens
Source: miEAA, NPInter mature

microRNAs (27):
hsa-miR-27b-3p hsa-miR-499a-3p hsa-miR-188-3p hsa-miR-1256 hsa-miR-337-3p hsa-miR-15b-3p hsa-miR-514b-3p hsa-miR-27a-3p hsa-miR-1260b hsa-miR-377-3p hsa-miR-432-3p hsa-miR-548f-3p hsa-miR-3174 hsa-miR-497-3p hsa-miR-1260a hsa-miR-195-3p hsa-miR-532-3p hsa-miR-2355-5p hsa-miR-330-3p hsa-miR-6838-5p hsa-miR-548e-3p hsa-miR-15a-3p hsa-miR-548a-3p hsa-miR-16-1-3p hsa-miR-513c-5p
hsa-miR-193a-3p hsa-miR-424-3p

microRNA set: PID1
